# ZNF547 (zinc finger protein 547)

Organism: Homo sapiens
Source: ChEA3 tissue library, lung
Content: genes co-expressed with the factor in samples of this tissue

Co-expressed genes (300):
C14orf119 AK6 EEF1E1 ORC5 EXOSC4 AIMP2 FASTKD3 PSTK ANAPC10 RP11-792A8.1 TXNDC9 ACOT8 PEX3 CTC-487M23.8 SAA2-SAA4 NOL7 TMEM267 DCAF4L1 POLR1F AC005077.8 SERPINB4 SSBP1 ALOX12B ZNF576 DUSP12
MAD2L1BP VTA1 MPHOSPH6 SNW1 KRT18P68 MRPS12 EIF6 GRPEL1 PPIA ISCA2 SNRPC PINX1 SAA1 CAPZA2 ZNRD2 ACSM6 C11orf98 RP4-717I23.2 NOSIP LINC03041 TMED1 TOMM5 TIMM23 PSMB1 MYDGF
PDE6D RP3-418A9.3 ZP3 RP11-504P24.5 DPY30 C1orf53 RPP40 RIOK1 RP9P WDR18 MTRES1 MRPL27 DCUN1D5 FANCL PLAC1 GTF2F2P1 SPTLC1P4 ABITRAM RPF2 NIF3L1 TAF11 PEX7 ATP5F1CP1 BCS1L PSMG1
HAUS7 TEX12 HYLS1 UNC50 LTV1 OCIAD2 NGDN ABT1 PSMB3 RP11-111K18.1 MRPL21 EI24P2 TBP UCHL3 EIF3G H2AZ1 YAE1 CYCSP51 CYCS MAFIP AP002884.2 PSMB5 SLC67A1-AS PTS BUD31
PHOSPHO2 POLR2G PSMD10 RP11-758I14.3 CCDC15 TIMM21 CHCHD6 ARL9 FARSA MDP1 LENG1 RP11-541M12.3 ELP4 STRA13 MRPL39 PSMG3 AC083863.5 NUDT1 GUSBP1 PSMD12 NUP42 MAMSTR COMMD1 CENPS-CORT NPM1P52
SLIRP MRPL54 NDUFA11 ROMO1 PSMC2 MDH1 RAB38 MTCO1P18 ST20-MTHFS FDX2 AC010091.1 COXFA4 YIF1A C18ORF21 TFPT TIMM8A DUSP23 TRAPPC4 MRPL1 XRCC4 CDA MRPS9 RPS24P17 ZNF16 NDUFA13
HIKESHI RP11-79L9.2 ZNF559-ZNF177 MRPS18A ATP5PB DHPS NDUFB3 PDCD6 PMS2P2 PSMA1 CCDC167 SSB STEAP1B COX5B MCEE MRPS28 KB-1562D12.3 POC5 CALM2 PDZD11 PSMA3 NPM1P51 SDHAF3 CTD-2583A14.10 DNAAF19
MRPS18C CD320 NME1 METTL1 RPL26L1 QDPR NDUFC2-KCTD14 ZSCAN9 RFC2 SAP30BP DGUOK PSMA5 RP4-725G10.4 AC027612.6 EEF1AKMT1 EIF4E2 STYXL1 DCAF13 PSMA2 NDUFS8 RBM34 RP11-168A11.4 SAA4 MKS1 ZNF232
NDUFB10 NAA20 ALG5 FAM32A TEKT4P2 PSMC3 IL13RA2 RP11-676M6.1 POP4 FARSB EIF2S1 TATDN1 CD46P1 ARMCX5 NIFK COQ5 EIF4EBP1 DNAJC2 STAG3L4 SPATA31D3 ANKRD13C-DT YJU2 NDUFAF5 PSPHP1 TMEM11
TFB1M MMADHC COPS8 RPL7P18 MRPS30 CENPP KRTDAP MRPS24 RP11-240B13.2 TGDS PPIAP21 ZNF593 MRPL46 PSPH EIF3M ECE2 GPX4 EXOSC5 PBDC1 UMPS CDK7 ZG16B ZSCAN26 MED10 ZNF815P
TTC23L TIMM13 MRPL58 UTP11 EIF2S2 CFAP20 HMGN2P40 ELAC1 CRYBA2 NPM1P32 FAM216A PRDX2 RAN RP11-63K6.1 DCPS UQCC4 TRIAP1 PSMD14 BEX2 SAA2 HSPE1P5 MRPL34 SIRT6 SCFD1 NDUFAF2
ARL16 MPHOSPH10 ZBED8L COX7BP1 PTRH2 ANAPC13 GEMIN7 SPCS2 RPL7P6 PDCD5P2 RBM4B ZNF600 MCAT MRPL22 EXOSC3 MRPL13 PSMB6 CH17-13I23.3 BYSL KNSTRN HMGB3P17 MRPL51 CHCHD2P11 TRMT61B TMEM177
